Regulator: RBL1 (RB transcriptional corepressor like 1)
Organism: Homo sapiens
Source: RegNetwork

Targets (42):
- PPP2R3A (protein phosphatase 2 regulatory subunit B''alpha)
- H2AC8 (H2A clustered histone 8)
- TFDP1 (transcription factor Dp-1)
- CCNE1 (cyclin E1)
- BEGAIN (brain enriched guanylate kinase associated)
- CCND2 (cyclin D2)
- BRCA1 (BRCA1 DNA repair associated)
- USP4 (ubiquitin specific peptidase 4)
- CDK2 (cyclin dependent kinase 2)
- DGKZ (diacylglycerol kinase zeta)
- CREG1 (cellular repressor of E1A stimulated genes 1)
- RBL1 (RB transcriptional corepressor like 1)
- CDK6 (cyclin dependent kinase 6)
- MYBL2 (MYB proto-oncogene like 2)
- BRF1 (BRF1 general transcription factor IIIB subunit)
- CCND3 (cyclin D3)
- HDAC1 (histone deacetylase 1)
- NR2E3 (nuclear receptor subfamily 2 group E member 3)
- KMT5C (lysine methyltransferase 5C)
- DHX30 (DExH-box helicase 30)
- SUV39H1 (SUV39H1 histone lysine methyltransferase)
- E2F4 (E2F transcription factor 4)
- ID2 (inhibitor of DNA binding 2)
- MYC (MYC proto-oncogene, bHLH transcription factor)
- SMAD2 (SMAD family member 2)
- PHB1 (prohibitin 1)
- RBBP8 (RB binding protein 8, endonuclease)
- TAF1 (TATA-box binding protein associated factor 1)
- CDK4 (cyclin dependent kinase 4)
- SP1 (Sp1 transcription factor)
- SMAD4 (SMAD family member 4)
- CCNA2 (cyclin A2)
- CCND1 (cyclin D1)
- CCNA1 (cyclin A1)
- SMAD3 (SMAD family member 3)
- MCM7 (minichromosome maintenance complex component 7)
- CEBPA (CCAAT enhancer binding protein alpha)
- TFDP2 (transcription factor Dp-2)
- SNW1 (SNW domain containing 1)
- E2F5 (E2F transcription factor 5)
- KDM5A (lysine demethylase 5A)
- RBBP9 (RB binding protein 9, serine hydrolase)
